Organism: Canis lupus familiaris
Source: Gene Ontology annotations
Aspect: biological process
Evidence codes: IEA electronic annotation; ISS sequence or structural similarity

Genes annotated directly (2):
- CLDN15 (claudin 15): involved in, IEA
- CLDN2 (claudin 2): involved in, IEA; ISS

GO term: regulation of intestinal D-glucose absorption
Any process that modulates the frequency, rate or extent of intestinal D-glucose absorption.
Identifier: GO:1903985
Parent terms: is a regulation of intestinal absorption
Regulates: regulates intestinal D-glucose absorption
